GO term: oxidoreductase activity, acting on other nitrogenous compounds as donors
Species: Bos taurus
Database: Gene Ontology annotations
Description: Catalysis of an oxidation-reduction (redox) reaction in which a nitrogenous group, excluding NH and NH2 groups, acts as a hydrogen or electron donor and reduces a hydrogen or electron acceptor.
Identifier: GO:0016661
Parent terms: is a oxidoreductase activity
Child terms with annotated genes: nitrate reductase activity (3); oxidoreductase activity, acting on other nitrogenous compounds as donors, cytochrome as acceptor (2); oxidoreductase activity, acting on other nitrogenous compounds as donors, oxygen as acceptor (1); oxidoreductase activity, acting on other nitrogenous compounds as donors, with NAD or NADP as acceptor (2); nitrite reductase activity (6)
Aspect: molecular function
Evidence codes: IEA electronic annotation

Genes annotated directly (3):
- MTARC1 (mitochondrial amidoxime reducing component 1): enables, IEA
- NQO2 (N-ribosyldihydronicotinamide:quinone dehydrogenase 2): enables, IEA
- MTARC2 (mitochondrial amidoxime reducing component 2): enables, IEA

Further genes annotated to more specific terms (8):
- CBS (cystathionine beta-synthase)
- CYGB (cytoglobin)
- GMPR (guanosine monophosphate reductase)
- GMPR2 (guanosine monophosphate reductase 2)
- GPHN (gephyrin)
- MB (myoglobin)
- NGB (neuroglobin)
- UOX (urate oxidase)
